# SULFAQUINOXALINE

Organism: Homo sapiens
Source: Probes & Drugs

Targets (4):
- ALDH1A1 (aldehyde dehydrogenase 1 family member A1): biochemical pActivity 4.4
- LMNA (lamin A/C): biochemical pActivity 7.25
- CYP3A4 (cytochrome P450 family 3 subfamily A member 4): biochemical pActivity 4.6
- CYP2C9 (cytochrome P450 family 2 subfamily C member 9): biochemical pActivity 5.2
